Organism: Caenorhabditis elegans
Source: Alliance of Genome Resources disease annotations
Evidence codes: IEA electronic annotation

Associated genes (7):
- suro-1 (Putative carboxypeptidase suro-1): implicated via orthology, IEA based on CPA6 (Hsa)
- T06A4.1 (Peptidase M14 domain-containing protein;Zinc carboxypeptidase A 1): implicated via orthology, IEA based on CPA6 (Hsa)
- T06A4.3 (Peptidase M14 domain-containing protein;ShKT domain-containing protein): implicated via orthology, IEA based on CPA6 (Hsa)
- W01A8.6 (Peptidase M14 domain-containing protein): implicated via orthology, IEA based on CPA6 (Hsa)
- Y18H1A.9 (Zinc carboxypeptidase A 1): implicated via orthology, IEA based on CPA6 (Hsa)
- Y59C2A.1 (Peptidase M14 domain-containing protein): implicated via orthology, IEA based on CPA6 (Hsa)
- ZC434.9 (ShKT domain-containing protein): implicated via orthology, IEA based on CPA6 (Hsa)

Disease: familial febrile seizures 11
A familial febrile seizures that has material basis in homozygous mutation in the CPA6 gene on chromosome 8p13.2.
Identifier: DOID:0111308
Synonyms: familial febrile convulsions 11; FEB11
Parent terms: is a familial febrile seizures
